GO term: vacuolar proton-transporting V-type ATPase, V0 domain
Species: Canis lupus familiaris
Database: Gene Ontology annotations
Description: The V0 domain of a proton-transporting V-type ATPase found in the vacuolar membrane.
Identifier: GO:0000220
Synonyms: vacuolar hydrogen ion-transporting ATPase V0 domain
Parent terms: is a proton-transporting V-type ATPase, V0 domain; part of vacuolar proton-transporting V-type ATPase complex
Aspect: cellular component
Evidence codes: IBA biological aspect of ancestor; IEA electronic annotation

Genes annotated directly: part of, IBA (5):
- A0A8I3PBP9
- A0A8I3PSX8
- ATP6V0E1 (ATPase H+ transporting V0 subunit e1)
- LOC102152234 (V-type proton ATPase subunit e 1-like)
- RNASEK (ribonuclease K)

Genes annotated directly: part of, IEA (4):
ATP6V0A1 ATP6V0A4 TCIRG1 ATP6V0A2
